GO term: 7SK snRNP
Species: Sus scrofa
Database: Gene Ontology annotations
Description: A ribonucleoprotein complex that contains the 7SK snRNA. The 7SK snRNP plays a central role in RNA polymerase II elongation control by regulating the availability of active P-TEFb.
Identifier: GO:0120259
Synonyms: snRNP 7SK
Parent terms: is a small nuclear ribonucleoprotein complex
Aspect: cellular component
Evidence codes: IEA electronic annotation

Genes annotated directly (2):
- HEXIM1 (HEXIM P-TEFb complex subunit 1): part of, IEA
- LARP7 (La ribonucleoprotein 7, transcriptional regulator): part of, IEA
